gga-miR-12267-5p
Gallus gallus, miRDB v6.0

Method: targets predicted by MirTarget, scored from 50 to 100; a score above 80 is most likely real

Predicted targets, score 90 to 100 (2):
- PTPN9 (protein tyrosine phosphatase, non-receptor type 9)
- GRK6 (G protein-coupled receptor kinase 6)

Transcript models since retired from RefSeq, score 80 or more (1):
XM_015290295
